Organism: Homo sapiens
Source: Probes & Drugs

Targets (9):
- CASD1 (CAS1 domain sialic acid O acetyltransferase 1): biochemical pActivity 5.76
- ERG7: biochemical pActivity 6.68
- FFP: biochemical pActivity 4.95
- FTL (ferritin light chain): biochemical pActivity 4.6
- KMT2A (lysine methyltransferase 2A): biochemical pActivity 4.75
- LSS (lanosterol synthase): inhibitor; biochemical pActivity 8.24
- MEN1 (menin 1): biochemical pActivity 4.75
- RORC (RAR related orphan receptor C): biochemical pActivity 4.45
- SHC1 (SHC adaptor protein 1): biochemical pActivity 7.22

Compound: R048-8071
